Regulator: FLI1 (Fli-1 proto-oncogene, ETS transcription factor)
Organism: Homo sapiens
Source: RegNetwork

Targets (56):
- ANPEP (alanyl aminopeptidase, membrane)
- BARD1 (BRCA1 associated RING domain 1)
- CCK (cholecystokinin)
- CCN2 (cellular communication network factor 2)
- CCND1 (cyclin D1)
- CCND2 (cyclin D2)
- CCND3 (cyclin D3)
- CDKN1A (cyclin dependent kinase inhibitor 1A)
- COL1A1 (collagen type I alpha 1 chain)
- COL1A2 (collagen type I alpha 2 chain)
- CREBBP (CREB binding lysine acetyltransferase)
- EP300 (EP300 lysine acetyltransferase)
- ERG (ETS transcription factor ERG)
- ETV6 (ETS variant transcription factor 6)
- EWSR1 (EWS RNA binding protein 1)
- EYA3 (EYA transcriptional coactivator and phosphatase 3)
- FLI1 (Fli-1 proto-oncogene, ETS transcription factor)
- FOS (Fos proto-oncogene, AP-1 transcription factor subunit)
- FOXM1 (forkhead box M1)
- GATA1 (GATA binding protein 1)
- GP6 (glycoprotein VI platelet)
- GP9 (glycoprotein IX platelet)
- HDAC1 (histone deacetylase 1)
- HMOX1 (heme oxygenase 1)
- ID2 (inhibitor of DNA binding 2)
- IGFBP3 (insulin like growth factor binding protein 3)
- IL10 (interleukin 10)
- ITGA2B (integrin subunit alpha 2b)
- KLF1 (KLF transcription factor 1)
- LYL1 (LYL1 basic helix-loop-helix family member)
- MED21 (mediator complex subunit 21)
- MIR708 (microRNA 708)
- MMP1 (matrix metallopeptidase 1)
- MMP2 (matrix metallopeptidase 2)
- MMP3 (matrix metallopeptidase 3)
- MMP9 (matrix metallopeptidase 9)
- MPL (MPL proto-oncogene, thrombopoietin receptor)
- NR5A1 (nuclear receptor subfamily 5 group A member 1)
- PDGFC (platelet derived growth factor C)
- PDGFRB (platelet derived growth factor receptor beta)
- PF4 (platelet factor 4)
- PHLDA1 (pleckstrin homology like domain family A member 1)
- POLR2G (RNA polymerase II subunit G)
- POU4F1 (POU class 4 homeobox 1)
- SF1 (splicing factor 1)
- SH2D1B (SH2 domain containing 1B)
- SLA (Src like adaptor)
- SMAD9 (SMAD family member 9)
- SRF (serum response factor)
- TAL1 (TAL bHLH transcription factor 1, erythroid differentiation factor)
- TDP2 (tyrosyl-DNA phosphodiesterase 2)
- TERT (telomerase reverse transcriptase)
- TGFBR2 (transforming growth factor beta receptor 2)
- TNC (tenascin C)
- TNNC1 (troponin C1, slow skeletal and cardiac type)
- UPP1 (uridine phosphorylase 1)
